Transcription factor: TRAFD1 (TRAF-type zinc finger domain containing 1)
Species: Homo sapiens
Database: ChEA3, GTEx co-expression library
Content: the 300 genes whose expression follows the factor's most closely across GTEx samples

Co-expressed genes (300):
NDE1 TAP1 BAZ1A CHFR KDM5A ARPC2 TLE3 NOD2 CTDP1 ANKRD13A CD82 SH3BP1 N4BP1 PPP4C CASP2 HCP5 DHX8 DEF6 MOB1A CAPZA1 CDK12 RAB35 ARID3A NCKAP1L DAPP1
ARHGAP30 NRM CDCA4 DUS2 MTA2 POLD3 MOB3A PTBP3 RFC2 CDC42 SRPK1 TMEM154 ALPK1 CHIC2 DUSP22 TUT7 COP1 TESK2 SNRPB RAB8A TET2 NBEAL2 ABT1 B3GALT4 GATAD2A
CLIC1 SP1 STK4 PRKD2 POLD1 PSMB8 LIMK2 SMARCC1 NMI CRLF3 CSK FBXO46 PYCARD LINS1 ELF4 ZNF217 NFKB2 ISY1 BRWD3 ATP11B CAPZB ETV7 ZNF410 NFKB1 ZNF398
PSMB9 IRF5 TACC3 R3HCC1L DTX2 GBP2 BATF OSTF1 BLOC1S3 IL4R RHBDF2 REEP4 BUD13 ARID3B CCDC137 RCC2 SH3BP2 GM2A ZNF296 DCAF15 PTPN6 SP110 EZH2 ZNF101 PIAS1
RNF135 RFWD3 CCNK RAC2 MOCS2 TRIM21 BACH1 ZNF394 FAM110A MYD88 APOBEC3G GNB2 AP5Z1 LYN SBNO2 TCAF2 E2F2 ELL TNFRSF18 BTK OTULIN TP53 DDB2 SYK CWF19L1
NLRC5 TOP3A ATP7A LAT2 PLEKHF2 PHF21A GPR132 REL SASH3 ARF6 OCIAD1 LMNB1 DCLRE1C RIT1 MX2 IRF2 PFN1 TASL SNX20 HLA-DQB2 CDK2 MEF2B NECAP2 PPP1R18 TMEM102
TET3 LTB4R MISO1 PFKFB4 GRK6 CMTM6 HNRNPL ZNF800 FANCD2 DOCK2 PGM2 FKBP15 RIPK2 NDST2 LRRK1 TEC CASP1 PIK3CD SECTM1 GNAI3 VASP CDC42SE1 MXD3 ZNF687 RIN3
RELB PLEK KDM2B BRMS1 RGS10 C6orf47 LSP1 MYO1G ZNF267 FERMT3 NCF1 CD53 CASP4 HMGB2 REEP5 PRMT2IP DGUOK-AS1 DCTN5 TRIM25 HNRNPF GP1BA NDFIP1 SIRT7 ZNF586 GID8
SEMA4A NAGK MPZL3 STK38 IRAK4 SCAF4 TRADD RMI2 USP15 USP4 ATG7 RNF149 ASCL2 PTPN22 NCF1C PLP2 LINC00528 ME3 HAUS8 NUDT1 IL2RG ASF1B PLAGL2 CD44 CD86
MPIG6B GNA15 MAPK14 TBC1D10A KDM2A GMIP ARPC4 DAXX VAV1 ACTR3 AATBC BMP2K RNASEK TREX1 TLR6 TOPBP1 SART1 EFNA4 ZNF707 BARD1 SNX11 DGKA DENND2D LAPTM5 PIK3CG
STXBP2 RHOG SLC12A6 TDP1 PSMB8-AS1 MYCBP MCTP2 APOBEC3C ZSCAN25 CNOT10 PLA2G4A HELZ2 ADCY7 MSL3 CD99P1 CXorf38 TMPPE ZDHHC3 H3-3A PABPC1 CORO1A PARK7 SUSD6 ACAP1 POLA2
CASD1 NAIF1 MTF1 SNIP1 MGME1 GPSM3 HLA-B PTPN1 UIMC1 MTMR3 IL10RB LGALS8 MIS18BP1 FRAT2 CD58 LCP1 HELB ALYREF APOBEC3F TLN2 PSME1 PIK3R5 MARK2 HROB IRF1
